microRNA set: regulation of MAPK cascade
Species: Homo sapiens
Database: miEAA, miRPathDB GO Biological process mature

microRNAs (55):
- hsa-miR-145-5p
- hsa-miR-214-3p
- hsa-miR-140-5p
- hsa-miR-101-3p
- hsa-miR-107
- hsa-miR-3191-5p
- hsa-miR-19a-3p
- hsa-miR-146a-5p
- hsa-miR-22-3p
- hsa-miR-378a-3p
- hsa-miR-224-5p
- hsa-miR-487b-3p
- hsa-miR-124-3p
- hsa-miR-126-3p
- hsa-miR-429
- hsa-miR-181a-5p
- hsa-miR-199a-3p
- hsa-miR-128-3p
- hsa-miR-203a-3p
- hsa-miR-146b-5p
- hsa-miR-29b-3p
- hsa-miR-125b-5p
- hsa-miR-138-5p
- hsa-miR-494-3p
- hsa-miR-196b-3p
- hsa-miR-200b-3p
- hsa-miR-141-3p
- hsa-miR-708-5p
- hsa-miR-205-5p
- hsa-miR-135a-5p
- hsa-miR-29a-3p
- hsa-miR-422a
- hsa-miR-206
- hsa-miR-9-3p
- hsa-miR-21-5p
- hsa-miR-34a-3p
- hsa-miR-125a-5p
- hsa-miR-625-5p
- hsa-miR-182-5p
- hsa-miR-451a
- hsa-miR-31-5p
- hsa-miR-4495
- hsa-miR-34a-5p
- hsa-miR-199a-5p
- hsa-miR-503-5p
- hsa-miR-200c-3p
- hsa-miR-27a-3p
- hsa-miR-185-5p
- hsa-miR-574-3p
- hsa-miR-133b
- hsa-miR-96-5p
- hsa-miR-9-5p
- hsa-miR-200a-3p
- hsa-miR-195-5p
- hsa-miR-625-3p
